# protein serine/threonine kinase inhibitor activity

Organism: Dictyostelium discoideum
Source: Gene Ontology annotations
Aspect: molecular function
Evidence codes: IDA direct assay

Binds to and stops, prevents or reduces the activity of a protein serine/threonine kinase.

Genes annotated directly (1):
- DDB_G0282851 (hypothetical protein): enables, IDA (has output svkA) PMID:25607232

Further genes annotated to more specific terms (3):
- pdeD (beta-lactamase domain-containing protein)
- pdeE (beta-lactamase domain-containing protein)
- pkaR (protein kinase A regulatory subunit)

Identifier: GO:0030291
Parent terms: is a protein kinase inhibitor activity
Child terms with annotated genes: cAMP-dependent protein kinase inhibitor activity (3)
